# mmu-miR-296-3p

Organism: Mus musculus
Source: Enrichr library TargetScan microRNA 2017
Set type: predicted targets of a microRNA
Resource: http://www.targetscan.org/

Genes (1603):
Sh3glb2, C17ORF107, Zxdc, GOLGA6A, C16ORF54, Tmem170b, Sptb, Ric3, Smyd4, Trh, Taok1, Tgfa, Psme4, Setx, Kcng1, Foxk2, Mkln1, Tnfaip8l3, Prdm16, Slc20a2, Vasn, Shb, Ubqln1, Csnk1d, Obscn,
Rab40c, Clcn4, ZNF135, Tmem135, Adamtsl1, Ptprt, Phc1, Cacna1c, Klhl18, Tln2, Sema4g, Stk25, Slc25a21, Fgf9, Itga5, Acsl6, Elmo1, Tsfm, Bak1, Lamtor3, Zbtb45, St8sia2, Niban1, Tnpo3, Rwdd2a,
Btg2, Cldn19, Vstm4, Atp2c1, St8sia3, Runx2, Arhgef2, Col4a6, Pou2f1, Gatad2a, Lhfpl2, Nkx3-1, Ctcf, Cd34, Thap2, Psen1, Zic4, Tmem170, Cmip, Stxbp4, Frat1, Phox2b, Azin1, Enc1, ZNF793,
Mrc2, MT2A, Casp14, Mlh3, Zcchc3, Pdcd2, Snx24, Pkp1, Pter, Abtb3, Prtg, Sting1, Fbxo32, Scaf11, Gpihbp1, Btaf1, Myo5b, Ankrd52, Scn3a, Sdr42e1, Bgn, Uso1, Vps13c, Cgnl1, Pik3r3,
Tmem185a, Rtkn2, Sbk1, Trmt61a, Galnt3, Ggt7, Gldn, Dlst, Atp7b, Kcnip4, Clec1a, Grin2a, Col6a6, Rnf157, Mapk9, Insr, Zfp618, Vars1, Arrdc4, Prkca, Prkd3, Eya3, Zfp319, Hmgn3, Upk3bl,
Vma21, Colgalt2, Cadps, Cbx5, Eif2s1, Arrb1, Ncoa4, Sema6d, Lrrc8b, Khdc4, Ehmt1, Eda, Sell, Stk38, Fam163b, Atp6v0e2, Meaf6, Plce1, Mrtfa, Camta1, Nup98, Krt76, Plekhg4, Irf2bp2, Tmem119,
Mob1b, Ranbp10, Batf, Elk4, Pou4f2, TPD52L3, Hoxb3, Prc1, Usp12, Hgsnat, Ms4a15, Fmo1, Gapt, Arf6, Sh2d4b, Lbh, Pcsk1n, CCDC74B, FOXD4L3, Cep44, P2rx7, Ccdc174, Hycc1, H2af-ps2, Mocs1,
Cpm, Nos1ap, Glcci1, Grm1, Szt2, Pla2g6, Adam11, Scn2b, Crisp1, Itpkb, Zbtb46, Ca12, Pcgf6, Mcm5, Epo, Rcc1, Ctif, Frmpd2, Mob4, Nid1, Socs5, Fam120b, Tyw3, Padi1, Ywhab,
Dpysl2, Col1a1, Eeig2, Myb, Naa15, Fam120c, Tceanc, Fzd3, Bcar1, Tnnt3, Znrf3, Dennd3, Eif4e3, Fstl3, Cubn, Unc5b, Sbno1, Smad3, Dmxl1, Pax7, Nek11, Zkscan1, Zxdb, Cacna1i, Camkk1,
Tlnrd1, C3ORF70, Armc10, Zfp488, Cables2, Gpcpd1, Soat1, Nalf1, Btrc, Otp, Pcdh18, Lifr, Fcmr, Cdc73, Fbxo25, Tars3, Kcnk4, Poldip3, Tmem129, Fndc1, Anxa5, Pdk3, Ccdc169, Krt80, Chsy1,
Tifa, Mllt6, Raf1, Zfp91, Gtpbp4, Cd59a, Nedd9, Tmem154, Sv2a, Casd1, Chd7, Veph1, Unc80, Ccdc6, Tmem14a, Josd1, Egflam, Espn, Shisa6, Rab33b, Adarb1, Pdgfrb, Lrrc55, Zfhx3, Bcl11a,
Mtr, Pclo, Slc35d1, Nnat, Bcl2l2, Elf5, TMSB15B, Inpp5d, Nlgn2, Svep1, Desi1, Exoc5, Csnk1g1, Hikeshi, Gbf1, Nudt16l1, Ctsc, Hddc3, Socs4, Pgam1, Chd3, Kctd16, Sprtn, Rnf41, Chmp7,
Efhc1, Atosb, Adipoq, Epha5, Dele1, Plekhs1, Cd4, Ebi3, Mrpl49, Psmf1, Frmd6, P2ry2, Mcee, Triobp, Asxl3, Npb, Stpg1, Slc13a5, Rer1, Tspan2, Cabp7, Sgsm2, Cc2d2a, Nmnat2, Rag1,
Pid1, Spry1, Fbxo40, Bclaf3, Ncs1, Nme1, Pdk2, Kcnip3, S1pr3, Cxcl12, Spry4, Dok6, Pdia3, Sox4, Klk10, Gpatch2, Adora1, Tmem151b, Abi3, Dok2, Kcnd1, Ap1g2, Ermp1, Ctnnb1, Nedd4l,
Dmxl2, Tial1, Nek4, Gaa, Ppm1e, Zfp46, Pmepa1, Lrp2, Itk, Tmem106b, Slc7a10, Pno1, Nsd1, Zfp445, Slc24a2, Lrch1, Creb3l2, Capn13, C18ORF63, Ctdsp1, Ndor1, Rgl1, Sik3, Sc5d, Mapk8ip3,
Sh3tc2, Yod1, Fign, Hsp90aa1, Masp1, Heg1, Lsamp, Mrpl4, Chtop, Kif21b, Rbmx, Septin6, Zdhhc15, Ppp3cb, Exoc8, Kpna1, Mks1, Isy1, Uqcc1, Aldh16a1, Nipal3, Ppp1r14c, Peak1, Edn3, Atp1b2,
Gcm2, Dlat, Sh3gl1, Ddn, Agap2, Tor1aip2, Specc1, Prune2, Col5a1, Etv1, Rfk, Tbx6, Rufy3, Golga7b, Piga, Ube2ql1, Lhx6, P2rx1, Vangl1, Mrps14, Rpa1, Wipf2, Ccdc149, Kras, Flot2,
Sacs, Wnt7b, Ftsj1, Epha4, Eif2ak1, Pcdh19, Nr2c2, Nectin4, Trp53inp1, Zc4h2, Disc1, Stx17, Ost4, Il33, Igsf9b, Catsper2, Hnrnpa3, Gna14, Epb41l1, Nbl1, C7ORF43, Dusp8, Shoc2, Def8, Anks1b, Mnt,
Psma8, Ndrg1, Plxnc1, Kcnma1, Bpnt2, Rab3b, Shc3, Cnnm3, Zbtb43, Spata13, Fmo2, Wscd1, Unc13a, Rasgef1c, Mat2a, Nmt1, Sh3bp2, Cant1, Elmod2, Grin3a, Ypel4, Gga1, Cyp19a1, Mfap5, Dbndd1,
Basp1, Tmem64, Kifc2, Gabrp, Zbtb1, Vti1a, Col24a1, Glul, Dhx33, Pex3, Fgb, Rgs1, Isl1, Slc4a7, Cx3cl1, Mesp1, Xkr7, Lratd2, Gli2, Grik3, Cdc42ep3, Cpeb2, C6ORF120, Eya4, Rfx8,
Rictor, Slc17a9, Klf13, Fmr1, Wnk3, Slc25a34, Slc26a7, Tesmin, Abl2, Ift56, Tpcn1, Scn1a, Tnpo1, Tktl2, Sel1l, C9ORF152, Kalrn, Nudt16, Rtf1, Ccdc88a, Ddx54, Akap13, Hexim1, Alg14, Mreg,
G6pdx, Sipa1l2, Akirin1, Celf3, Ap2b1, Usp9x, Pla2r1, Zkscan8, Tbc1d19, Plscr3, Atxn1, Cpeb4, Fam3c, Prkar1a, C1ORF94, Traf3, Mynn, Pou6f1, Etv2, Tcerg1, Rasal2, Msi1, Arsa, Fam131b, Tbc1d22b,
Mllt1, Klhl5, Mcl1, Sec16a, Wnk1, Dock9, Wipi2, Zdhhc3, ZNF853, Epg5, Cd3g, Atpaf1, Cers5, Nt5dc3, Pcdh7, Vdr, Pkhd1, Fndc4, Man2a1, Rab39b, Plekhb1, Tob2, Clcc1, Ptch1, Pllp,
Gas2l1, Atp1a4, Cachd1, Mzt1, Sulf1, E2f2, Zfp512b, Ppm1h, Ralgps1, Slc7a8, Lat2, Kat7, Mrps2, Cenpp, Atrn, Erich1, Afap1, Mmrn2, Sh3pxd2a, Ca2, Rpp25, Hdlbp, SMIM21, C1ORF21, Atp2b3, Mettl16,
Mobp, Fgf23, Npdc1, Filip1, Tex22, Mindy2, Ncoa7, Otof, Zpld1, Arsb, Fam217b, Dhx8, Ppargc1b, Cldn18, Cacnb3, Hmga2, Syde1, Pdpk1, Arhgef12, Pde11a, Slc25a33, Ntf3, Mmachc, Podxl, Gipc3,
Htr1d, Prpf6, Gjb2, Pdlim2, Anks6, Gpx8, Agap3, Alpl, Cdc42bpb, TMEM110-MUSTN1, Dapk2, Gsg1l, Epm2aip1, Hif1an, Pacsin1, Cd1d1, Shank2, Slc52a3, Hdhd2, Gabrb2, Zbtb44, Map7d3, Fstl4, Parm1, Isca1,
Bri3bp, Chrna4, Oprk1, Col23a1, Qki, Pnrc2, Zdhhc5, Itih5, Fgfr3, Vcl, Tbl2, Prlr, Jam3, Bmp4, Hipk1, Purb, Caln1, Ttpal, Fzd4, Fam135b, Prpf40a, Fndc8, Sftpa1, C1rl, Gtf3c5,
Slc35f6, Rab15, ZNF646, Pals1, Ptges2, Maoa, Pdgfd, Zscan2, Dnm1, Sfmbt2, Klhl42, Iqgap1, Adamts10, Stard3, Clvs1, Pianp, Abat, Napg, Lrrc4b, Krtap5-2, Klk9, Slc1a2, Raver1, Pdzd4, Capn15,
Bag3, APCDD1L, Dhrs11, Foxd1, Kncn, Sox17, Gnb4, Ikzf4, Lrrc38, Tspyl5, Praf2, Col26a1, Rfx2, Rab6a, Csrnp2, Fut9, Ambra1, Cyria, Pttg1ip, Krt85, KRTAP1-1, Lfng, Nsd2, Bnc2, Clip1,
Lrch2, Purg, Thsd7a, Eftud2, Zbtb7c, Il17ra, Rad23a, Unc5d, Vgll1, Agfg1, Mcph1, Pdgfb, Gpat3, Ccnd2, Chtf8, Kdm5c, Scarb2, Arl2bp, Klhl23, Sla2, Ngfr, Nf2, CASC10, Ms4a7, Chi3l1,
Serp1, Pip5kl1, Akt3, Phc3, C5ORF24, Trim68, Ccsap, Csnk2a1, Hoxa7, Coro2b, Zc3h7b, Pdap1, Taok2, Xiap, Sh2d5, Calu, Slc33a1, Cdc42, Krtap3-2, Tmem74, Kdm5a, Emx2, Serpinh1, Gas7, Larp1,
Rapgef6, Tmem100, Whamm, Pcsk6, Prkab1, Tec, Nr4a3, Adm2, Kif6, Smarca1, ARGFX, Abcc1, Grm4, Ttll12, Sec22c, Mustn1, Vwa2, CXORF40B, Rhbdd1, Nol4, Ankrd50, Stx3, Smim14, Btg1, Arl10, Uck2,
Stk39, Fktn, Atp10b, Mme, Gp2, Elmod1, Syngr3, Etf1, Cenpt, Map2k1, KIAA1211, Pomt2, Ophn1, Pde7b, Tada2b, Mrtfb, Foxp4, Cotl1, Flt1, Mybl2, Trib1, Notch2, Hmgn2, Tmem250, Htr4,
Ppp2r5c, Qrsl1, B3glct, Sgcb, Akap5, Calcrl, Kif1a, Ddx17, Yipf6, Slc9a4, Uck1, Rbbp9, Sox7, Cdkn2b, TVP23C-CDRT4, Fga, Tmem33, Rassf8, Ptpn7, Pten, Il17b, Trps1, Myo6, Fblim1, Ppp1r15b,
Arhgef17, Hoxa11, Cog2, Atp4b, Fbxo45, Ubn2, Lratd1, Gprin3, Mfsd6, Map7d2, Phf19, Kdm2a, Ablim3, Kctd7, Dvl3, Chl1, Pde4b, Wars2, Cep97, Strn3, Cmtm4, Dok4, Mefv, Faxc, Cenpf,
Kif5a, Zfp385a, Zic5, Dop1b, Serpinb13, Gucy1a1, Abcb8, Ankmy2, Mrps33, Rcn3, Socs6, Tpm4, Stap1, Thg1l, Gbx2, Cyb561d1, Prrx1, Col22a1, Cux1, Igf2bp1, Notch3, Tmem167b, Rab1a, Lsp1, Mex3a,
Fkbp8, Pbx3, Ube2a, Med13, Hs1bp3, Ldb3, Rin3, Pemt, Afap1l1, Lmln, Sash3, Itfg2, Nuak2, Tns1, Slc45a3, Grm5, Sass6, Aicda, Pex26, Nynrin, Atxn7l3, Zc3h3, B4galt3, Ski, Phf14,
Nckap5l, Nav1, Ap5s1, Rnf141, Lancl2, Kat14, Slc4a4, Hs3st5, Zscan25, Clec4d, Egr2, Hemk1, Gng2, Amer3, C3ORF30, Nav2, Mgat5b, Srf, Tomm70a, Ddx6, Csrnp3, Rgmb, Dact3, Naa30, Upk1b,
U2surp, Celf2, Hs6st3, Gdap1, Palm, Arl13b, Grm3, Vps13a, Epdr1, Crtc1, Ero1b, St18, C5ORF22, Helz, Gfra1, Phf20l1, Heyl, Calm1, Ccdc93, Mrc1, Gprc5b, Itm2a, Uba2, Cyp1a1, Ifngr2,
Fgd6, Tcf19, Dennd10, Gli3, Cpne8, Col6a5, Aldh1l2, Parva, Ak1, ADH1B, Tnrc6b, Ppfia1, Eif3b, Irs1, Tmem190, Ddhd1, Phf23, Ano6, Pou2af3, Scgb1a1, Mbd1, Trim25, Fdxacb1, Atp6v1c2, Rpl23a,
Minar1, Dnajc27, Foxp3, C2ORF72, Pin4, Necab1, Ubxn8, Foxo3, Slit1, Rab18, Tsc22d1, Ush1g, Pi4k2a, Recql5, Pld2, Traf4, Hes6, Psme3ip1, Coa4, Tex44, Cdk6, Nap1l1, Ksr2, Eogt, Pold3,
Pcyt1b, D630045J12Rik, Rnd2, Sntb2, Sec14l4, Shc4, Slc1a1, Dnm3, Pgm2l1, Mrpl35, Ms4a2, ZNF449, Slc2a13, N4bp1, Atp2b2, Bach2, Eif6, Plekha6, Grb10, Slc1a3, Chst11, RABL2B, Atp5pb, Pisd, E2f8,
Glis3, Gse1, Tex264, Onecut2, Csmd1, Bpifb4, FAM180B, Serpine2, Ccdc92, Htra3, Cnr1, Fam181a, Mical3, Rapgefl1, Rc3h1, Creb5, Ift54, H1f0, Prkaa2, Krt4, Fsd1l, Msl1, Carm1, Zfp697, Slitrk2,
Acot13, Snapc4, Nacc2, Gria1, Slc39a6, Sdc3, Mitf, Sobp, Arhgef10, Ccdc107, Dlgap2, Mkrn3, Ttc9b, Grin2b, Sec14l3, St8sia1, Plekho2, Tbc1d13, Samd7, Cd274, Rrp15, Nkx2-1, Tmt1a, Htr2c, Gp5,
Add1, Ncoa1, Scoc, Cep350, Shc2, Rab37, Emilin3, Tlr4, Sp6, Spag5, Kbtbd12, Cfap263, C1ORF226, Twf1, Tpm3, Cd47, Vsig1, Atp6v1b2, Gan, Rasal1, Scube3, Phactr4, Itga10, Rreb1, Rap2b,
Slc19a3, Larp1b, Pml, Zfp41, Kcns1, Pdpr, KIAA1147, C8ORF44-SGK3, Kirrel3, Ncbp3, Ankrd23, Gyg1, ZNF831, Stc2, Maob, Atp6v1a, Ndufaf6, Naa38, Tesk2, Plag1, Gprasp1, Satb2, Chst15, Gpr84, KIAA1324,
Klf12, Xrcc4, St3gal2, D130043K22Rik, Yy2, POLR2J2, Pcyt2, Asic1, Mark2, Zbtb24, Msr1, Rufy4, Tsr2, Mapk11, Hhipl1, Plpp5, Ccdc85a, Zhx1, Ppm1a, Disp2, Syn1, Myo5a, Dmac1, Strn, Stac,
Yaf2, Sash1, Tent5c, Chmp6, Cdc42ep2, Fgfr1, Ehf, Atf7, Meak7, Slc8a2, Col4a5, Gnl3l, Pik3ap1, Terf1, Hs3st4, TTC30A, Gpr3, Akap6, C22ORF39, Kpna6, Apbb2, Zic1, Marchf1, Il22ra2, Nanos1,
Frs2, Esr2, 2510039O18Rik, Sptlc2, Entpd5, Trim58, Trp53inp2, Tmx3, Chd2, Aldob, Etnk1, Mpz, Tlcd2, C3ORF33, Edc3, Lclat1, Kctd3, Sec62, Xylt1, Chmp1b, Rtn4rl1, Lair1, Steap3, Zfp202, Lrrc58,
Lepr, Pappa, Trhde, Pm20d2, Dhdds, Atp11a, Clint1, Gpsm1, Zdhhc8, Zfp629, Jdp2, POLR2J3, P2rx4, Agpat3, Rnf40, Vps8, Slc9a5, Ikzf1, Hmgb1, Sirpa, B4galt6, Kcnj10, Ccdc198, Elovl6, Pdha1,
Akr1b1, Dynlrb2, Uqcrq, Sgk3, Ppp1r12b, CLTCL1, Dact1, Ptpn9, Grip2, Zc3h6, Exoc4, Gigyf2, Ppp1r1b, Tg, Cmya5, Coro1b, Xkr5, Tspan6, Ankrd33b, Cplx3, Nostrin, Tes, Rbms3, Plxna4, Tcaim,
Zfp93, Epb42, Irf2bp1, Sema4f, Nanp, Cenpn, Crhbp, Magea5, Mbnl2, Pdyn, Lzts2, Kpna4, Slc5a7, Kctd21, Tmed7, Itch, ZNF229, Nudcd1, Kansl1l, Plcd3, Nebl, Antxr1, Gabra4, CNTD2, Lcorl,
Oit3, Adamts2, Commd8, Prkcb, Tmem35a, Rnaseh2b, Trak1, Arl3, Tshz2, Wasf2, Camk4, Mmp8, Scn5a, Spock1, Zbtb11, Nucks1, L2hgdh, Il1r1, Mxd1, Alkbh6, Plekhm1, Rab11fip1, Gdpd1, Jade1, Fam20a,
Foxn3, Tmem52b, Rnf4, Cplx2, Gnl1, Aard, Bag5, Adgrg5, Ankfy1, Fam107a, Pim3, Ssh2, Dhx32, Ptprn, Map3k11, C8b, Zc3h4, Sox21, Prnd, Slc39a9, Icos, Limd2, Hic1, Ddx20, Cdo1,
Cd40lg, Hes2, Pdp2, Hectd3, Ap3m1, Kbtbd6, Slc35f1, Myh9, Cfap69, Ano1, Zbtb20, Hpse, Tmem17, Nudt18, Nfya, Mmp10, Sigirr, Ptprg, Slc1a7, Aig1, Tyw5, Robo4, Dph6, Gab2, Patj,
Ppp3cc, Selenoi, Denr, Lgals8, Rexo1, Cdk18, Rtn4, Zyx, Smoc2, Il1a, Mpig6b, Ccdc74a, Gfod1, Apex2, Klhl15, Nexmif, Tmem229b, FOXD4L4, Nptxr, Cntn2, Bcap29, Arid5b, Bnip3l, Gnao1, Mterf4,
Clybl, Txnl4b, Dyrk2, FOXD4L1, Cacna1e, Kcnk10, GOLGA6D, Ddi1, Nhs, Grk2, Homer2, Mavs, Herc3, Sgcd, Tslp, Ets1, Kitl, Cdrt4, Mapk4, ZNF233, Abcd2, Spata20, TRIM74, Itsn2, Aff1,
Setd7, Zfpl1, Caskin1, Phf21a, Itga9, Tmem47, Arih2, Camk2d, Ces1g, Gpsm3, Srd5a2, Kctd11, Rbm14, Snx19, Rps6kl1, Sepsecs, Slc25a12, Slc10a7, Mbtps1, Cntnap1, Pcdh15, Hmgb3, Lamc3, Nfib, ADH1A,
Itgb8, Ctdspl, Cacng6, ZNF275, Gpr88, Lrp3, FOXD4L6, Pirt, Psmb2, Map2k4, Nalcn, Col11a1, Ccl22, Bicral, Lpgat1, Ino80d, Fbxl7, Spry3, Gpam, Dgkb, Nipsnap3a, Atp6ap1, Cacna2d2, KIAA1324L, Ntrk2,
Scrt1, Ahcyl2, C1ORF43, Mxra7, Pskh1, Cers3, Kctd15, Stk38l, Tmprss11e, Epn2, Cptp, Fkbp10, Igfbp5, Fkbp4, B3gat1, Kcnq5, Rbm15b, Pum1, Cox14, Scamp5, Zmiz1, Scrn1, Wasf3, Epha10, Sik1,
Hacl2, Mettl9, Sytl5, Lefty2, Tenm4, Fryl, Usp46, Dnajc5, Gzf1, Msl2, Plekhf1, Il17d, Pakap, S1pr5, Akap12, TRIM73, Snx27, Ttc39c, Ado, Rnf185, Klhl28, Col4a1, Rasgrp1, Zfp746, Clmp,
Neurl1b, Rhoc, Hlf, Pak2, Fcrla, Sgpl1, Ticrr, Timp2, Nxpe3, Clstn3, Dbx2, Cramp1, Bst1, Dusp3, Pum2, Micos10, Fam3a, Tmcc1, Plcb3, Cask, Nup58, Xpo4, Chrnb2, Haao, Pan3,
Oxct2a, Mrgprf, Rnf166, Tmx2, B3gnt5, Dmbx1, Lhfpl3, Tll1, Txndc12, Pip4k2c, Nell2, CXORF57, Fbxo36, Xkrx, Atp8a2, Aqp7, Wscd2, Wipf3, Pou2f2, Golt1b, Slc22a23, Wnt1, Iqsec3, Jazf1, Pmpcb,
Adamdec1, Mrap2, Ube4a, Zfp710, ADH1C, Efr3b, Tead1, ZNF606, Pate4, Ppp1r3b, Pax8, Rab4b, Marchf8, Tfe3, Nucb1, Dclk1, Ugt8a, Kcnq3, Slc6a9, Slamf8, Ulk3, Phospho1, Aak1, Ptgs1, Wfdc6b
